# serine hydrolase activity (GO:0017171)

Organism: Homo sapiens
Source: miEAA, GO Annotations indirect mature

microRNAs (65):
hsa-miR-30b-3p hsa-miR-30a-5p hsa-miR-637 hsa-miR-3689a-3p hsa-miR-4266 hsa-miR-8089 hsa-miR-766-5p hsa-miR-6815-3p hsa-miR-3689b-3p hsa-miR-6883-5p hsa-miR-3188 hsa-miR-4283 hsa-miR-487b-5p hsa-miR-3163 hsa-miR-6893-5p hsa-miR-323a-3p hsa-miR-4271 hsa-miR-149-3p hsa-miR-1179 hsa-miR-4779 hsa-miR-6783-5p hsa-miR-3665 hsa-miR-4668-3p hsa-miR-374b-3p hsa-miR-489-3p
hsa-miR-6780a-5p hsa-miR-335-5p hsa-miR-124-5p hsa-miR-6873-5p hsa-miR-4695-5p hsa-miR-6085 hsa-miR-423-5p hsa-miR-6813-5p hsa-miR-6871-5p hsa-miR-8062 hsa-miR-361-5p hsa-miR-744-5p hsa-miR-7155-5p hsa-miR-4700-5p hsa-miR-7106-5p hsa-miR-192-5p hsa-miR-487a-5p hsa-miR-8065 hsa-miR-7-5p hsa-miR-6779-5p hsa-miR-4725-3p hsa-miR-2110 hsa-miR-6780b-5p hsa-miR-4667-5p hsa-miR-4728-5p
hsa-miR-4668-5p hsa-miR-4314 hsa-miR-6716-5p hsa-miR-6799-5p hsa-miR-5697 hsa-miR-3184-5p hsa-miR-1273h-5p hsa-miR-5585-3p hsa-miR-212-3p hsa-miR-330-3p hsa-miR-215-5p hsa-miR-6785-5p hsa-miR-3689c hsa-miR-192-3p hsa-miR-3934-5p
